Organism: Caenorhabditis elegans
Source: WormEnrichr library GO Biological Process 2018
Set type: genes annotated to a Gene Ontology biological process

Genes (11):
atx-2 pab-1 szy-20 ragc-1 rab-28 zyg-1 nprl-3 daf-15 daf-2 nprl-2 tbc-12

Set: regulation of organelle assembly (GO:1902115)
